# seckel syndrome

Organism: Homo sapiens
Source: Harmonizome dataset DISEASES Text-mining Gene-Disease Association Evidence Scores
Set type: disease
Association: gene-disease associations from automated text-mining of biomedical literature
Measurement: association by text-mining

An autosomal recessive disease characterized by intrauterine growth retardation and postnatal dwarfism with microcephaly and intellectual disability. (Human Disease Ontology, DOID_0050569)

Genes (73):
PCNT ATR CEP152 CNTLN MCPH1 CEP290 CPAP IQCB1 TTC21B WDR19 CHEK1 CENPL TMEM216 RBBP8 ATM CRIPT MKS1 INVS CDT1 XPNPEP3 TMEM67 POLE2 BLOC1S2 NPHP1 NIN
KIF22 ATRIP NPHP4 MDC1 CDC6 LIG4 AHI1 H2AX RPGR ASPM NEK9 DNM3 HTR5A ARL13B CDC45 CC2D2A DNA2 TRRAP CENPE ADIPOQ SLC25A19 NPHP3 CDC25A DCLRE1C RPGRIP1L
EN2 GLIS2 PLK4 NEK8 MKKS FANCD2 RFC2 RPGRIP1 XRCC4 POLH NRXN1 CDK1 GUCY2D CRB1 APEH TP53 CRX UBE3A IGF1 FOXL2 RPE65 IGFBP3 CDKN2A
